# RAVULIZUMAB

Organism: Homo sapiens
Source: Harmonizome dataset DGIdb Drug Targets 2026
Set type: drug
Association: protein-drug associations by data aggregation and curation
Measurement: association by data aggregation

Genes (10):
- C5 (complement C5)
- CHRNA5 (cholinergic receptor nicotinic alpha 5 subunit)
- AQP4 (aquaporin 4)
- CHRNA6 (cholinergic receptor nicotinic alpha 6 subunit)
- CHRNE (cholinergic receptor nicotinic epsilon subunit)
- CHRNB1 (cholinergic receptor nicotinic beta 1 subunit)
- CHRNA3 (cholinergic receptor nicotinic alpha 3 subunit)
- CHRNA1 (cholinergic receptor nicotinic alpha 1 subunit)
- CHRNA4 (cholinergic receptor nicotinic alpha 4 subunit)
- CHRNA7 (cholinergic receptor nicotinic alpha 7 subunit)

Link: https://dgidb.org/results?searchType=drug&searchTerms=RAVULIZUMAB
